# SB-278539

Organism: Homo sapiens
Source: DSigDB
Evidence: kinase inhibitor profiling, GSK panel

Targets (1):
- MAPK14 (mitogen-activated protein kinase 14): 10.99% of control activity at 1uM
